Organism: Homo sapiens
Source: miEAA, NPInter mature

microRNAs (1):
- hsa-miR-193b-3p

microRNA set: REPS1
